Gene list: PMC6962646-mmc2.xlsx-StemCell Genesets 2018-POU5F1 POU5F1
Species: Homo sapiens
Database: Enrichr library Rummagene transcription factors
Study: PMC6962646
Set type: gene sets mined from supplementary tables of open-access papers
Resource: https://rummagene.com/

Genes (123):
CAMP, ITGB4, VCAN, DOCK11, HBE1, YES1, GBP3, SORBS3, CR1, GBP1, PHACTR3, LRG1, BAHCC1, TIMP3, CD22, FHL1, ITGA2B, LTB, RRM1, AK5, GIMAP7, MN1, ETV6, ATP2A3, TKTL1,
PPCS, ITGB3, DCX, SIK1, ASH2L, GBP2, AMZ1, BAALC, PCSK6, ELOVL7, CLMN, MYCN, ALOX15, ANKRD22, FCGR2C, S100A8, WLS, FCGR2B, DOCK9, RASGRP3, RGCC, CAT, BTC, ADAM11, ABCG1,
AKAP7, HSH2D, HBB, HOXA5, NDRG2, ESAM, CHD9, B3GLCT, FCN1, MEF2D, NR4A2, CHRDL1, SCN4B, ANKRD24, MCM6, ANKRD42, CD19, SLC2A1, PLCB1, TMCC2, ELP4, LSM4, PRTN3, WEE1, TRA,
GPM6B, SLCO2B1, DIRAS2, CD300LB, SLC4A1, CR1L, ACY3, NUF2, AHI1, HSPD1, CAMK4, MS4A1, CTNNBL1, STX11, ZEB2, TLX2, MPL, HBD, EOMES, GFI1, GZMA, BCLAF1, LCN2, PTGER2, DEXI,
FBXL17, HOXC4, MFGE8, IFI30, MTMR9, PLCG1, FCN2, ACE, ADRA2B, TBX21, TRAC, ARX, BLNK, FCGR2A, NF2, AGR2, ADGRG6, ADD2, FBP1, ALOX5, ANG, FYB1, CEBPD
